GO term: detection of lipopolysaccharide
Species: Homo sapiens
Database: Gene Ontology annotations
Description: The series of events in which a lipopolysaccharide stimulus is received by a cell and converted into a molecular signal. Lipopolysaccharide is a major component of the cell wall of gram-negative bacteria.
Identifier: GO:0032497
Synonyms: detection of LPS
Parent terms: is a detection of molecule of bacterial origin; is a response to lipopolysaccharide
Aspect: biological process
Evidence codes: IBA biological aspect of ancestor; IDA direct assay; IEA electronic annotation; ISS sequence or structural similarity

Genes annotated directly (5):
- LY96 (lymphocyte antigen 96): involved in, IDA PMID:19252480; IBA
- NR4A1 (nuclear receptor subfamily 4 group A member 1): involved in, ISS; IEA
- SCARB1 (scavenger receptor class B member 1): involved in, IDA PMID:12651854
- TLR4 (toll like receptor 4): involved in, IDA PMID:19252480; IBA; IEA
- TREM2 (triggering receptor expressed on myeloid cells 2): involved in, IEA
